Organism: Mus musculus
Source: miEAA, miRWalk GO mature

microRNAs (6):
- mmu-let-7b-5p
- mmu-miR-149-5p
- mmu-miR-15a-5p
- mmu-miR-24-3p
- mmu-miR-34b-5p
- mmu-miR-7b-5p

microRNA set: GO0008091 spectrin
